Organism: Homo sapiens
Source: Enrichr library Orphanet Augmented 2021
Set type: genes associated with a disease
Resource: http://www.orphadata.org/

Genes (102):
TRPC1, CEP97, SNRNP200, FRMD5, QSER1, PGAP1, NUP133, RTTN, HERC2, SACS, USP24, GPR161, ADNP, ELP1, KATNAL1, ASXL1, RFX7, NUP153, GJC1, PAXBP1, XPO1, ABI2, TCF12, CCDC14, GOLGA6L9,
PLEKHA8, RBM12, TCERG1, CHD4, POLR3A, TP53BP1, GTF2I, ALMS1, TNKS, ZKSCAN8, UBR4, RALGAPB, ICE1, ANKRD17, DYNC1H1, KLHL7, NSD2, FXR1, YEATS2, ZKSCAN2, TTC3, TMEM237, USP13, PCNX4, DHX9,
EMC1, CEP170, TNPO1, YLPM1, DDHD2, SMARCAD1, RPGRIP1L, ALS2, GTF3C4, ZNF286A, ZNF507, BICD1, ZMYM4, DHX57, UBXN7, RANBP2, CLASP2, TUT4, MYH10, IFT80, DHX36, BAZ1B, CAND1, CKAP5, TTBK2,
CPLANE1, MIB1, TNRC6A, HUWE1, MATR3, MSH6, IFT81, WRN, IPO5, CPSF6, CAMSAP1, HACE1, PUM1, ZDBF2, KIAA1549, IPO9, ALG9, CLASP1, SETD5, PHF6, WDR19, FAM161A, CHD6, IPO7, AFF4,
PGBD1, PRKDC

Gene list: Bohring-Opitz syndrome ORPHA:97297
